Organism: Homo sapiens
Source: Harmonizome dataset Pathway Commons Protein-Protein Interactions
Set type: interacting protein
Association: protein-protein associations from low-throughput or high-throughput protein-protein interaction data
Measurement: association by data aggregation

Genes (146):
- DDX20 (DEAD-box helicase 20)
- MCCC2 (methylcrotonyl-CoA carboxylase subunit 2)
- H2AC25 (H2A clustered histone 25)
- WDR74 (WD repeat domain 74)
- NUP153 (nucleoporin 153)
- GCFC2 (GC-rich sequence DNA-binding factor 2)
- DNAJB2 (DnaJ heat shock protein family (Hsp40) member B2)
- PPARG (peroxisome proliferator activated receptor gamma)
- PPP6R1 (protein phosphatase 6 regulatory subunit 1)
- UTP14A (UTP14A small subunit processome component)
- DNAJB11 (DnaJ heat shock protein family (Hsp40) member B11)
- RIF1 (replication timing regulatory factor 1)
- POLR2B (RNA polymerase II subunit B)
- SPP1 (secreted phosphoprotein 1)
- TFIP11 (tuftelin interacting protein 11)
- IKZF1 (IKAROS family zinc finger 1)
- SRRM2 (serine/arginine repetitive matrix 2)
- SF3B2 (splicing factor 3b subunit 2)
- MDN1 (midasin AAA ATPase 1)
- RUNX1 (RUNX family transcription factor 1)
- RBM34 (RNA binding motif protein 34)
- KDM1A (lysine demethylase 1A)
- CLPB (ClpB family mitochondrial disaggregase)
- STAG1 (STAG1 cohesin complex component)
- HHIP (hedgehog interacting protein)
- SMN2 (survival of motor neuron 2, centromeric)
- AIFM1 (apoptosis inducing factor mitochondria associated 1)
- PML (PML nuclear body scaffold)
- PCNA (proliferating cell nuclear antigen)
- SMC4 (structural maintenance of chromosomes 4)
- SUMO2 (small ubiquitin like modifier 2)
- NUP98 (nucleoporin 98 and 96 precursor)
- H2BC21 (H2B clustered histone 21)
- YBX3 (Y-box binding protein 3)
- DNAJB6 (DnaJ heat shock protein family (Hsp40) member B6)
- ATG2B (autophagy related 2B)
- PNN (pinin, desmosome associated protein)
- TTF2 (transcription termination factor 2)
- IGF2BP3 (insulin like growth factor 2 mRNA binding protein 3)
- DNAJA3 (DnaJ heat shock protein family (Hsp40) member A3)
- MAIP1 (matrix AAA peptidase interacting protein 1)
- DNTT (DNA nucleotidylexotransferase)
- TTC27 (tetratricopeptide repeat domain 27)
- DKC1 (dyskerin pseudouridine synthase 1)
- H2AC20 (H2A clustered histone 20)
- RXRA (retinoid X receptor alpha)
- HJURP (Holliday junction recognition protein)
- AKAP8L (A-kinase anchoring protein 8 like)
- YBX2 (Y-box binding protein 2)
- PHIP (PHIP subunit of CUL4-Ring ligase complex)
- MYCBP2 (MYC binding protein 2)
- SON (SON DNA and RNA binding protein)
- ERLIN2 (ER lipid raft associated 2)
- HUWE1 (HECT, UBA and WWE domain containing E3 ubiquitin protein ligase 1)
- RBM14 (RNA binding motif protein 14)
- RB1 (RB transcriptional corepressor 1)
- UBR5 (ubiquitin protein ligase E3 component n-recognin 5)
- YLPM1 (YLP motif containing 1)
- WDR33 (WD repeat domain 33)
- IK (IK cytokine)
- ETV5 (ETS variant transcription factor 5)
- ATP2A3 (ATPase sarcoplasmic/endoplasmic reticulum Ca2+ transporting 3)
- PRPF6 (pre-mRNA processing factor 6)
- PES1 (pescadillo ribosomal biogenesis factor 1)
- TULP3 (TUB like protein 3)
- RBM28 (RNA binding motif protein 28)
- OBI1 (ORC ubiquitin ligase 1)
- RCOR2 (REST corepressor 2)
- GCN1 (GCN1 activator of EIF2AK4)
- WDR36 (WD repeat domain 36)
- PPAN (peter pan homolog)
- RCN2 (reticulocalbin 2)
- RBM22 (RNA binding motif protein 22)
- DNAJA1 (DnaJ heat shock protein family (Hsp40) member A1)
- XAB2 (XPA binding protein 2)
- NOP56 (NOP56 ribonucleoprotein)
- SYNE2 (spectrin repeat containing nuclear envelope protein 2)
- THRAP3 (thyroid hormone receptor associated protein 3)
- UTP18 (UTP18 small subunit processome component)
- NELL1 (neural EGFL like 1)
- RCN1 (reticulocalbin 1)
- ADNP (activity dependent neuroprotector homeobox)
- NDUFA10 (NADH:ubiquinone oxidoreductase subunit A10)
- PPP6R3 (protein phosphatase 6 regulatory subunit 3)
- CAD (carbamoyl-phosphate synthetase 2, aspartate transcarbamylase, and dihydroorotase)
- CALU (calumenin)
- RRP12 (ribosomal RNA processing 12 homolog)
- MLF2 (myeloid leukemia factor 2)
- MSH6 (mutS homolog 6)
- HDAC11 (histone deacetylase 11)
- HSD17B12 (hydroxysteroid 17-beta dehydrogenase 12)
- UTP4 (UTP4 small subunit processome component)
- POLR2A (RNA polymerase II subunit A)
- H3C2 (H3 clustered histone 2)
- NUP85 (nucleoporin 85)
- DNAJA2 (DnaJ heat shock protein family (Hsp40) member A2)
- H2BC1 (H2B clustered histone 1)
- DDX27 (DEAD-box helicase 27)
- NOP2 (NOP2 nucleolar protein)
- ZMYM2 (zinc finger MYM-type containing 2)
- ACIN1 (apoptotic chromatin condensation inducer 1)
- ESR1 (estrogen receptor 1)
- SEC16A (SEC16 homolog A, endoplasmic reticulum export factor)
- CCT4 (chaperonin containing TCP1 subunit 4)
- AKAP8 (A-kinase anchoring protein 8)
- BAG2 (BAG cochaperone 2)
- SMC1A (structural maintenance of chromosomes 1A)
- SIRT7 (sirtuin 7)
- ZNF326 (zinc finger protein 326)
- HEATR1 (HEAT repeat containing 1)
- H4C6 (H4 clustered histone 6)
- PAXBP1 (PAX3 and PAX7 binding protein 1)
- ATAD2 (ATPase family AAA domain containing 2)
- SF3A1 (splicing factor 3a subunit 1)
- GEMIN2 (gem nuclear organelle associated protein 2)
- SUMO3 (small ubiquitin like modifier 3)
- UTP6 (UTP6 small subunit processome component)
- SMC3 (structural maintenance of chromosomes 3)
- BAZ1B (bromodomain adjacent to zinc finger domain 1B)
- EBNA1BP2 (EBNA1 binding protein 2)
- CPT1A (carnitine palmitoyltransferase 1A)
- WRNIP1 (WRN helicase interacting protein 1)
- KAT5 (lysine acetyltransferase 5)
- DICER1 (dicer 1, ribonuclease III)
- H3C15 (H3 clustered histone 15)
- AGPS (alkylglycerone phosphate synthase)
- SNW1 (SNW domain containing 1)
- GEMIN4 (gem nuclear organelle associated protein 4)
- PRKDC (protein kinase, DNA-activated, catalytic subunit)
- TAF1 (TATA-box binding protein associated factor 1)
- SUGT1 (SGT1 assembly cochaperone of MIS12 kinetochore complex)
- NUP133 (nucleoporin 133)
- PDCD11 (programmed cell death 11)
- CCT3 (chaperonin containing TCP1 subunit 3)
- BDH1 (3-hydroxybutyrate dehydrogenase 1)
- RBM12B-AS1 (RBM12B antisense RNA 1)
- ESR2 (estrogen receptor 2)
- SUMO1 (small ubiquitin like modifier 1)
- H3-4 (H3.4 histone, cluster member)
- H1-10 (H1.10 linker histone)
- ZFR (zinc finger RNA binding protein)
- CEBPZ (CCAAT enhancer binding protein zeta)
- UBC (ubiquitin C)
- BCLAF1 (BCL2 associated transcription factor 1)
- SLC25A42 (solute carrier family 25 member 42)
- NUP93 (nucleoporin 93)

Gene list: DNTTIP2
deoxynucleotidyltransferase, terminal, interacting protein 2. This gene is thought to be involved in chromatin remodeling and gene transcription. The encoded nuclear protein binds to and enhances the transcriptional activity of the estrogen receptor alpha, and also interacts with terminal deoxynucleotidyltransferase. The expression profile of this gene is a potential biomarker for chronic obstructive pulmonary disease. [provided by RefSeq, Dec 2010] (NCBI Entrez Gene Database, 30836)
Link: http://www.ncbi.nlm.nih.gov/gene/30836
